microRNA set: PACRGL
Species: Homo sapiens
Database: miEAA, NPInter mature

microRNAs (6):
hsa-miR-30c-1-3p, hsa-miR-135b-5p, hsa-miR-30e-3p, hsa-miR-30b-3p, hsa-miR-30d-3p, hsa-miR-30a-3p
